# vasculature development

Organism: Mus musculus
Source: miEAA, miRPathDB GO Biological process mature

microRNAs (4):
mmu-miR-669m-3p, mmu-miR-135b-5p, mmu-miR-466n-3p, mmu-miR-135a-5p
